GO term: PH domain binding
Species: Canis lupus familiaris
Database: Gene Ontology annotations
Description: Binding to a PH domain (pleckstrin homology) of a protein, a domain of about 100 residues that occurs in a wide range of proteins involved in intracellular signaling or as constituents of the cytoskeleton.
Identifier: GO:0042731
Parent terms: is a protein domain specific binding
Aspect: molecular function
Evidence codes: IEA electronic annotation

Genes annotated directly: enables, IEA (6):
EPB41L2, EPHA4, INPP5A, NUCLEOLIN, SESN2, ZNF592
